microRNA set: GO0005798 golgi associated vesicle
Species: Homo sapiens
Database: miEAA, miRWalk GO mature

microRNAs (25):
hsa-let-7b-5p, hsa-miR-1-3p, hsa-miR-10a-5p, hsa-miR-122-5p, hsa-miR-124-3p, hsa-miR-130b-5p, hsa-miR-148a-3p, hsa-miR-155-5p, hsa-miR-185-5p, hsa-miR-186-5p, hsa-miR-192-5p, hsa-miR-195-5p, hsa-miR-197-3p, hsa-miR-215-5p, hsa-miR-26a-5p, hsa-miR-26b-5p, hsa-miR-29c-3p, hsa-miR-320a-3p, hsa-miR-324-3p, hsa-miR-335-5p, hsa-miR-365a-3p, hsa-miR-378a-3p, hsa-miR-484, hsa-miR-744-5p, hsa-miR-93-5p
